# alcoholic psychosis

Organism: Mus musculus
Source: Alliance of Genome Resources disease annotations
Evidence codes: IEA electronic annotation

An alcohol-induced mental disorder involving prominent hallucinations and delusions occurring during or shortly after acute alcohol intoxication or withdrawal.

Associated genes (1):
- Htr2a (5-hydroxytryptamine (serotonin) receptor 2A): implicated via orthology, IEA based on HTR2A (Hsa)

Identifier: DOID:252
Synonyms: alcoholic psychoses
Parent terms: is a alcohol-induced mental disorder
